response to cadmium ion (GO:0046686)
Homo sapiens, miEAA, GO Annotations indirect mature

microRNAs (30):
hsa-miR-6781-5p hsa-miR-4722-5p hsa-miR-744-5p hsa-miR-3919 hsa-miR-6770-5p hsa-miR-6721-5p hsa-miR-7153-5p hsa-miR-4770 hsa-miR-128-2-5p hsa-miR-4644 hsa-miR-143-3p hsa-miR-185-5p hsa-miR-379-5p hsa-miR-4306 hsa-miR-589-5p hsa-miR-4781-5p hsa-miR-6835-5p hsa-miR-1252-5p hsa-miR-197-5p hsa-miR-4787-5p hsa-miR-5192 hsa-miR-6088 hsa-miR-4773 hsa-miR-128-1-5p hsa-miR-146b-5p
hsa-miR-4795-5p hsa-miR-146a-5p hsa-miR-3132 hsa-miR-3529-5p hsa-miR-6502-3p
